# congenital nystagmus

Organism: Mus musculus
Source: Rat Genome Database disease ontology annotations
Evidence codes: IAGP association of genotype and phenotype; ISO sequence orthology

A pathologic nystagmus, present at birth, characterized by involuntary, rhythmic eye movements; oscillations are usually horizontal in direction.

Genes annotated directly (25):
- Myo7a (myosin VIIA): ISO PMID:21901789
- Diaph1 (diaphanous related formin 1): ISO from ClinVar PMID:28492532
- Robo1 (roundabout guidance receptor 1): ISO from ClinVar PMID:25741868
- Tulp1 (TUB like protein 1): ISO from ClinVar PMID:25741868
- Tyr (tyrosinase): ISO from ClinVar PMID:10987646
- Proc (protein C): ISO from ClinVar PMID:24796542
- Lama2 (laminin, alpha 2): ISO from ClinVar PMID:25741868
- Slc6a6 (solute carrier family 6 (neurotransmitter transporter, taurine), member 6): ISO from ClinVar PMID:25741868
- Atf6 (activating transcription factor 6): ISO from CTD PMID:26029869
- Ppp2r5c (protein phosphatase 2, regulatory subunit B', gamma): ISO from ClinVar PMID:25741868
- Pax6 (paired box 6): ISO PMID:15629294
- Dct (dopachrome tautomerase): ISO from ClinVar PMID:25741868
- Mbd5 (methyl-CpG binding domain protein 5): ISO from ClinVar
- Afg3l2 (AFG3-like AAA ATPase 2): ISO from ClinVar PMID:25741868
- Ahr (aryl-hydrocarbon receptor): IAGP from MouseDO; ISO from CTD PMID:23301081
- Cacna1a (calcium channel, voltage-dependent, P/Q type, alpha 1A subunit): ISO from ClinVar PMID:10024348
- Cep290 (centrosomal protein 290): ISO from ClinVar PMID:16682970
- Smarcb1 (SWI/SNF related BAF chromatin remodeling complex subunit B1): ISO from ClinVar PMID:23906836
- Opa1 (OPA1, mitochondrial dynamin like GTPase): ISO from ClinVar PMID:17722006
- Rpe65 (retinal pigment epithelium 65): ISO from CTD PMID:32971638
- Slc38a8 (solute carrier family 38, member 8): ISO from ClinVar PMID:25741868
- Fmo3 (flavin containing monooxygenase 3): ISO from ClinVar PMID:35853340
- Oca2 (oculocutaneous albinism II): ISO from ClinVar PMID:23010199
- Unc80 (unc-80, NALCN activator): ISO from ClinVar PMID:28492532
- Rtn4ip1 (reticulon 4 interacting protein 1): ISO from ClinVar PMID:25741868

Further genes annotated to more specific terms (18):
- Frmd7 (FERM domain containing 7)
- Atoh7 (atonal bHLH transcription factor 7)
- Bckdk (branched chain ketoacid dehydrogenase kinase)
- Ticam1 (TIR domain containing adaptor molecule 1)
- Efl1 (elongation factor like GTPase 1)
- Ttn (titin)
- Gfap (glial fibrillary acidic protein)
- Hps1 (HPS1, biogenesis of lysosomal organelles complex 3 subunit 1)
- Opa3 (optic atrophy 3)
- Slc45a2 (solute carrier family 45, member 2)
- Kidins220 (kinase D-interacting substrate 220)
- Lrba (LPS-responsive beige-like anchor)
- Cpsf3 (cleavage and polyadenylation specificity factor 3)
- Six6 (sine oculis-related homeobox 6)
- Nrl (neural retina leucine zipper gene)
- Tyrp1 (tyrosinase-related protein 1)
- Fgf14 (fibroblast growth factor 14)
- Gpr143 (G protein-coupled receptor 143)

Identifier: DOID:9649
Synonyms: infantile nystagmus
Parent terms: is a physical disorder; is a Infant, Newborn, Diseases; is a pathologic nystagmus
Child terms with annotated genes: spinocerebellar ataxia 27A (1); congenital nystagmus 1 (1); congenital nystagmus 6 (1); autosomal recessive congenital nystagmus (1); Foveal Hypoplasia (16); Nystagmus 5, Infantile Periodic Alternating (1); Isolated Microphthalmia with Cataract 2 (1); neurodevelopmental disorder with microcephaly, hypotonia, nystagmus, and seizures (1); SPASTIC PARAPLEGIA, INTELLECTUAL DISABILITY, NYSTAGMUS, AND OBESITY (3)
